# membrane insertase activity

Organism: Aspergillus nidulans FGSC A4
Source: Gene Ontology annotations
Aspect: molecular function
Evidence codes: IBA biological aspect of ancestor; IEA electronic annotation

Binds transmembrane domain-containing proteins and mediates their integration into a membrane.

Genes annotated directly (4):
- ANIA_01526 (ER membrane complex subunit EMC3): contributes to, IBA; IEA
- ANIA_05724 (membrane insertase COX18): enables, IBA; IEA
- ANIA_08059 (translocation channel protein TIM22): enables, IBA
- ANIA_08229 (membrane insertase OXA1): enables, IBA; IEA

Genes annotated directly: contributes to, IBA (6):
- ANIA_00405 (EMC6 family protein)
- ANIA_01161 (membrane magnesium transporter family protein)
- ANIA_05951 (chaperone EMC4)
- ANIA_05625 (uncharacterized protein)
- ANIA_02991 (uncharacterized protein)
- ANIA_04728 (uncharacterized protein)

Identifier: GO:0032977
Parent terms: is a protein carrier activity
